larval glial cell
Drosophila melanogaster, FlyBase phenotype annotations (phenotypic class, or the anatomical structure affected)

Glial cell of the late embryo/larva.

Identifier: FBbt:00001251
Synonyms: embryonic/larval glial cell
Parent terms: is a glial cell; part of larval nervous system
Child terms with annotated genes: larval neuropil glial cell (6); embryonic/larval lateral glial cell (28); larval surface glial cell (9); larval PNS glial cell (4); glial cell of eye-antennal disc (2)

Genes whose perturbation gives this phenotype (28):
- Pex1 (Peroxin 1): Pex1<s4868> (embryonic stage 15) PMID:21669930
- mira (miranda): mira<RR127> PMID:10903176
- pros (prospero): pros<m4> PMID:10903176; pros<17> PMID:11641232; pros<17> PMID:10903176
- Pvr (PDGF- and VEGF-receptor related): Pvr<5363> PMID:12810602
- pnt (pointed): pnt<Δ88> PMID:12702656
- ex (expanded): ex<e1> (third instar larval stage) PMID:22069188
- pnut (peanut): pnut<XP> PMID:25355953
- vnd (ventral nervous system defective): vnd<6> PMID:17038518
- gcm (glial cells missing): gcm<ΔP1> PMID:7553843; gcm<26> PMID:8565824; gcm<N7-4> PMID:8565824; 8 more
- bul (bulge): bul<28a1> PMID:7498742; bul<6d7> PMID:7498742; bul<23a1> PMID:7498742
- prtp (pretaporter): prtp<Δ2> PMID:19927123; prtp<Δ1> PMID:19927123
- AGO1 (Argonaute-1): AGO1<k08121> (germline clone) PMID:11318874
- Pex5 (Peroxin 5): Pex5<MI06050> (embryonic stage 15) PMID:30389805
- jing (jing): jing<3> PMID:12111212
- fzr (fizzy-related): fzr<ie28> (increased number) PMID:20890296; fzr<B> (larval stage, somatic clone - tissue specific) PMID:34788397
- NimC4 (Nimrod C4): NimC4<KO> PMID:18455990
- crn (crooked neck): crn<26H8> PMID:17178401; crn<8H7> PMID:17178401
- repo (reversed polarity): repo<64> PMID:15939231; repo<03702> PMID:15939231
- CycA (Cyclin A): CycA<C8LR1> PMID:20890296
- NetA (Netrin-A): NetA<Δ> (embryonic stage) PMID:20223758
- loco (locomotion defects): loco<Δ13> PMID:10079238
- neur (neuralized): neur<1> PMID:28305935
- SoxN (SoxNeuro): SoxN<U6-35> PMID:12183374
- tty (tweety): tty<MI12269> PMID:40450042
- ttk (tramtrack): ttk<1e11> (increased number) PMID:11641231
- Dr (Drop): Dr<lacZ-Δ89> (embryonic cycle 12) PMID:9272951
- srp (serpent): srp<neo45> PMID:12810602
- Ptr (Patched-related): Ptr<23C> (decreased number, embryonic stage) PMID:36081658

Further genes annotated to more specific terms (26):
hkb, spz3, CSN5, abd-A, bdl, N, Tre1, gish, Smox, Pka-C1, mam, S, Manf, tin, ey, Gli, numb, mir-285, egh, hh, spin, Ubx, so, spi, bif,
sim
